primary spermatocyte in meiotic prophase I
Drosophila melanogaster, FlyBase phenotype annotations (phenotypic class, or the anatomical structure affected)

Primary spermatocyte during meiotic prophase I (GO:0007128).

Identifier: FBbt:00057146
Parent terms: is a meiotic primary spermatocyte

Genes whose perturbation gives this phenotype (1):
- Cap-D3 (Chromosome associated protein D3): Cap-D3<EY00456> PMID:18927632
